Organism: Caenorhabditis elegans
Source: WormEnrichr library GO Biological Process 2018
Set type: genes annotated to a Gene Ontology biological process

Genes (19):
- C35D6.4 (C3H1-type domain-containing protein)
- ccch-1 (C3H1-type domain-containing protein)
- ccch-2 (C3H1-type domain-containing protein)
- ccch-5 (C3H1-type domain-containing protein)
- dct-13 (C3H1-type domain-containing protein)
- F38C2.7 (C3H1-type domain-containing protein)
- gla-3 (C3H1-type domain-containing protein)
- mex-1 (C3H1-type domain-containing protein)
- mex-5 (Zinc finger protein mex-5)
- mex-6 (Zinc finger protein mex-6)
- moe-3 (CCCH-type zinc finger protein moe-3)
- oma-1 (CCCH-type zinc finger protein oma-1)
- oma-2 (CCCH-type zinc finger protein oma-2)
- pie-1 (Pharynx and intestine in excess protein 1)
- pos-1 (RNA-binding protein pos-1)
- rsp-1 (putative splicing factor, arginine/serine-rich 1)
- Y116A8C.19 (C3H1-type domain-containing protein)
- Y116A8C.20 (C3H1-type domain-containing protein)
- Y60A9.3 (C3H1-type domain-containing protein)

Gene list: mRNA destabilization (GO:0061157)
